Organism: Homo sapiens
Source: miEAA, GO Annotations indirect mature

microRNAs (151):
hsa-let-7a-2-3p, hsa-let-7c-3p, hsa-let-7g-3p, hsa-miR-103a-3p, hsa-miR-107, hsa-miR-1225-3p, hsa-miR-1238-3p, hsa-miR-1249-5p, hsa-miR-1296-3p, hsa-miR-1299, hsa-miR-1304-3p, hsa-miR-1307-3p, hsa-miR-130b-5p, hsa-miR-1343-3p, hsa-miR-1343-5p, hsa-miR-136-5p, hsa-miR-138-2-3p, hsa-miR-143-5p, hsa-miR-155-5p, hsa-miR-181d-3p, hsa-miR-1914-5p, hsa-miR-1915-3p, hsa-miR-192-5p, hsa-miR-193a-5p, hsa-miR-1972,
hsa-miR-2113, hsa-miR-2115-5p, hsa-miR-214-3p, hsa-miR-215-5p, hsa-miR-219a-5p, hsa-miR-2277-3p, hsa-miR-23a-3p, hsa-miR-24-3p, hsa-miR-26b-5p, hsa-miR-296-3p, hsa-miR-3065-3p, hsa-miR-31-3p, hsa-miR-3127-3p, hsa-miR-3135b, hsa-miR-3150a-3p, hsa-miR-3150b-3p, hsa-miR-3154, hsa-miR-3155a, hsa-miR-3155b, hsa-miR-3175, hsa-miR-331-3p, hsa-miR-335-5p, hsa-miR-3613-5p, hsa-miR-3652, hsa-miR-3665,
hsa-miR-370-3p, hsa-miR-370-5p, hsa-miR-383-3p, hsa-miR-3944-5p, hsa-miR-3977, hsa-miR-4273, hsa-miR-4284, hsa-miR-4302, hsa-miR-432-5p, hsa-miR-4423-5p, hsa-miR-4430, hsa-miR-4434, hsa-miR-4443, hsa-miR-4481, hsa-miR-4482-3p, hsa-miR-4510, hsa-miR-4516, hsa-miR-4638-5p, hsa-miR-4639-3p, hsa-miR-4650-5p, hsa-miR-4668-3p, hsa-miR-4677-5p, hsa-miR-4691-5p, hsa-miR-4726-3p, hsa-miR-4745-5p,
hsa-miR-4772-3p, hsa-miR-4781-3p, hsa-miR-4782-5p, hsa-miR-4784, hsa-miR-484, hsa-miR-491-5p, hsa-miR-493-5p, hsa-miR-5008-3p, hsa-miR-503-5p, hsa-miR-516a-3p, hsa-miR-516b-3p, hsa-miR-516b-5p, hsa-miR-5187-5p, hsa-miR-542-3p, hsa-miR-545-3p, hsa-miR-548c-3p, hsa-miR-553, hsa-miR-555, hsa-miR-5703, hsa-miR-5706, hsa-miR-6127, hsa-miR-6128, hsa-miR-6129, hsa-miR-6130, hsa-miR-6133,
hsa-miR-649, hsa-miR-650, hsa-miR-6501-5p, hsa-miR-6515-5p, hsa-miR-652-3p, hsa-miR-657, hsa-miR-668-3p, hsa-miR-670-3p, hsa-miR-6722-5p, hsa-miR-6731-5p, hsa-miR-6733-3p, hsa-miR-6737-3p, hsa-miR-6739-3p, hsa-miR-6741-3p, hsa-miR-6742-3p, hsa-miR-6744-5p, hsa-miR-6749-3p, hsa-miR-6756-3p, hsa-miR-6757-5p, hsa-miR-6763-5p, hsa-miR-6764-5p, hsa-miR-6769a-3p, hsa-miR-6770-5p, hsa-miR-6777-3p, hsa-miR-6783-3p,
hsa-miR-6792-3p, hsa-miR-6794-3p, hsa-miR-6797-5p, hsa-miR-6823-5p, hsa-miR-6825-5p, hsa-miR-6827-5p, hsa-miR-6838-3p, hsa-miR-6840-3p, hsa-miR-6852-5p, hsa-miR-6861-5p, hsa-miR-6890-3p, hsa-miR-6893-3p, hsa-miR-7106-5p, hsa-miR-7156-5p, hsa-miR-7157-3p, hsa-miR-7159-3p, hsa-miR-7162-5p, hsa-miR-744-3p, hsa-miR-7515, hsa-miR-765, hsa-miR-7977, hsa-miR-8085, hsa-miR-8485, hsa-miR-875-3p, hsa-miR-939-3p,
hsa-miR-939-5p

microRNA set: negative regulation of growth (GO:0045926)
